positive regulation of canonical Wnt signaling pathway (GO:0090263)
Rattus norvegicus, miEAA, GO Annotations mature

microRNAs (1):
rno-miR-145-5p
